Organism: Homo sapiens
Source: Harmonizome dataset GO Biological Process Annotations 2015
Set type: biological process

Genes (156):
PTPRJ, ARL2, CCR7, ITGB1BP1, EGFL6, SRC, BCL6, PLEKHA2, PLG, APOD, FGG, RAC2, SEMA3E, ATXN3, TEK, COL8A1, SMAD3, COL16A1, ITGA6, FLNA, LGALS1, ARPC2, MINK1, FZD7, VIT,
WASHC2C, GSK3B, PLET1, MELTF, DMTN, ITGA5, CCDC80, NF1, CSF1, TBCD, GCNT2, JAK2, CDK6, SFRP1, RSU1, TSC1, SPOCK1, RCC2, BRAF, NET1, DAPK3, EPB41L5, NF2, PIK3R1, PIK3CB,
SLC9A1, WNT4, DAB2, MACF1, FGB, ARHGAP6, CDH13, RHOD, DMP1, VWC2, ROCK2, C1QBP, KANK1, RAC1, MUC22, SPOCK2, KDR, PRKCE, EDIL3, ADAM15, PRKCZ, BCAS3, CIB1, FOXF1, RASA1,
CALR, SMOC1, GPM6B, RELL2, ITGB1, CDKN2A, PTK2B, PTK2, WDPCP, DLC1, CCN1, PLAU, ECM2, APOA1, EPHA3, PPM1F, WNT1, FBLN2, MYOC, HOXA7, ACER2, ONECUT1, HRG, NINJ1, RREB1,
VEGFC, MYADM, CDC42, COL1A1, FZD4, TRIOBP, NOTCH1, SMOC2, ARHGEF7, SERPINE1, CCL28, EMILIN1, AP1AR, TACSTD2, THBS1, MYF5, CASK, SPP1, VTN, LIMS1, RAC3, S100A10, CRIPTO, ROCK1, CARMIL1,
VEGFA, CD36, ILK, EMP2, ALOX15, NPNT, FGA, MMP14, EFNA5, ACVRL1, SDC4, EPHA1, UTRN, PREX1, BCL2, NDNF, CCL25, ONECUT2, OLFM4, NID1, ITGA3, CCL21, DDR1, ABI3BP, COL26A1,
PTPRO, GREM1, ANGPT2, PTEN, EGFLAM, HSD17B12

Set: regulation of cell-substrate adhesion
Any process that modulates the frequency, rate or extent of cell-substrate adhesion. Cell-substrate adhesion is the attachment of a cell to the underlying substrate via adhesion molecules. (Gene Ontology, GO_0010810)
Link: http://amigo.geneontology.org/amigo/term/GO:0010810
